Organism: Homo sapiens
Source: miEAA, miRWalk GO mature

microRNAs (9):
hsa-let-7b-5p, hsa-miR-16-5p, hsa-miR-17-3p, hsa-miR-196a-5p, hsa-miR-342-3p, hsa-miR-484, hsa-miR-769-5p, hsa-miR-92a-3p, hsa-miR-93-3p

microRNA set: GO0006533 aspartate catabolic process
